Organism: Homo sapiens
Source: miEAA, NPInter mature

microRNAs (12):
- hsa-miR-130a-3p
- hsa-miR-23a-3p
- hsa-miR-489-3p
- hsa-miR-214-3p
- hsa-miR-761
- hsa-miR-548d-3p
- hsa-miR-216a-3p
- hsa-miR-764
- hsa-miR-500a-3p
- hsa-miR-15b-3p
- hsa-miR-23b-3p
- hsa-miR-515-3p

microRNA set: KCNN1
